Gene list: Regulation of Angiogenesis (GO:0045765)
Species: Homo sapiens
Database: Enrichr library GO Biological Process 2026
Set type: genes annotated to a Gene Ontology biological process
Resource: http://www.geneontology.org/

Genes (213):
ADAM12, ADAMTS1, ADGRA2, ADGRB1, ADGRG6, ADM2, AGGF1, AGO1, AGO2, ALOX5, AMOT, ANGPT4, ANGPTL3, ANGPTL4, ANXA3, APELA, APLNR, APOH, AQP1, ATF2, ATP2B4, BMPER, BRCA1, BTG1, CCM2,
CCN6, CCR2, CCR3, CD160, CD34, CD36, CD40, CDH5, CEACAM1, CEMIP2, CHI3L1, CHRNA7, CLDN5, CNMD, COL4A2, COL4A3, CTNNB1, CXCL10, CXCL13, CXCL8, CXCR3, CYP1B1, DAB2IP, DCN, ECM1,
ECSCR, EFNA3, EGLN1, EMC10, EMILIN1, EMILIN2, EMP2, EPHA1, EPHA2, ERBB2, ETS1, F3, FASLG, FGF1, FGF16, FGF18, FGF2, FLT1, FOXC1, FOXJ2, FOXO4, GAB1, GATA2, GATA4, GATA6,
GDF2, GHRL, GLUL, GPNMB, GRN, GTF2I, HGS, HHEX, HIF1A, HIPK1, HIPK2, HK2, HLA-G, HMGA2, HMOX1, HOXA5, HPSE, HRG, HSPB1, HSPB6, HSPG2, HYAL1, IL17F, IL1A, IL1B,
IL6, ISL1, ISM1, ITGAX, ITGB1, ITGB8, JUP, KDR, KLF4, KLK3, KRIT1, KRT1, LEP, LRG1, MECP2, MINAR1, MTDH, MYDGF, NAXE, NF1, NINJ1, NODAL, NOS3, NPPB, NPR1,
NTRK1, OR10J5, PAK4, PDCD10, PDCD6, PDCL3, PDE3B, PDPK1, PF4, PGK1, PIK3CD, PIK3CG, PIK3R6, PLCG1, PLXND1, PML, PPARG, PPP1R16B, PRKCA, PRKCB, PRKD1, PRKD2, PRL, PTGIS, PTPN6,
PTPRM, QKI, RAMP2, RAPGEF3, RELA, RGCC, RHOB, RHOJ, RLN2, RNH1, ROCK1, ROCK2, RRAS, RTN4, RUNX1, SARS1, SASH1, SEMA3E, SEMA5A, SEMA6A, SERPINE1, SERPINF1, SFRP1, SFRP2, SHC1,
SIRT1, SMOC2, SP1, SP100, SPARC, SPHK1, SPINK5, SPRED1, SPRY2, STAB1, STAT1, STIM1, SULF1, SYNJ2BP, TEK, TGFB2, THBS1, THBS2, THBS4, TIE1, TMIGD2, TNFAIP3, TNFSF12, TNMD, TSPAN12,
TSPAN18, TWIST1, VASH1, VASH2, VEGFA, WARS1, WNK1, WNT5A, XBP1, YJEFN3, ZC3H12A, ZG16B, ZNF304
